Organism: Macaca mulatta
Source: Gene Ontology annotations
Aspect: molecular function
Evidence codes: IBA biological aspect of ancestor; IEA electronic annotation

Genes annotated directly (1):
- MOCS3 (molybdenum cofactor synthesis 3): enables, IEA; IBA

Genes annotated directly: enables, IEA (42):
A0A5F8ALF4 A0A5F7ZX02 NUDT5 A0A5F8A7E5 PAPOLA A0A5F8AGL5 A0A5F8A103 OAS2 NMNAT3 A0A5F7ZZ89 POLB OASL TERT POLM A0A5F7ZIA3 A0A5F7ZA72 A0A5F7ZKA1 A0A5F8AFW1 TUT7 REV1 PAPOLG NMNAT1 CTU2 TRNT1 CTU1
POLL A0A5F8ALL2 DNTT A0A5F7ZY91 A0A5F7ZDG8 OAS3 A0A5F8AGV2 A0A5F7Z8Z3 TUT4 A0A5F8A5A2 A0A5F8AR17 A0A5F7ZBV9 A0A5F8ARJ5 A0A5F7ZZ33 A0A5F7ZPG5 A0A5F7ZV64 OAS1

Further genes annotated to more specific terms (89):
PRIMPOL, TENT4B, POLR3H, CGAS, TAMM41, UGP2, PRIM1, POLI, UAP1, POLR3K, TSLIG1, FICD, GPHN, TENT4A, CMAS, POLD3, POLD1, POLD4, TENT5A, SELENOO, POLR2F, TENT5D, PCYT1A, POLA1, POLG2,
YRDC, PCYT1B, CRPPA, POLR2J, TEP1, PCYT2, CDS1, POLH, A0A5F7Z7S6, TERF1, GMPPB, POLR1C, CDS2, POLR2I, POLR2A, POLQ, PRIM2, POLR3B, TUT1, KARS1, POLR2H, TERF2, POLN, POLR2K, IL11RA,
POLG, UAP1L1, A0A5F8ACK1, POLR1A, POLR2E, PAPSS2, POLE, POLRMT, POLK, TENT5B, RTCB, NYNRIN, DKC1, ITPRIP, NMNAT2, POLR1B, FHIT, THG1L, ITPRIPL2, PNPT1, ADCY7, GALT, POLR3A, TENT5C, POLR2B,
GDPGP1, TENT2, RNGTT, POLR2L, LOC719262, POLR2C, A0A5F8A0F8, PAPSS1, POLR1H, COASY, MTPAP, REV3L, POLR1D, FLAD1

GO term: nucleotidyltransferase activity
Catalysis of the transfer of a nucleotidyl group from one compound (donor) to another (acceptor).
Identifier: GO:0016779
Parent terms: is a transferase activity, transferring phosphorus-containing groups
Child terms with annotated genes: polyribonucleotide nucleotidyltransferase activity (1); deoxycytidyl transferase activity (1); DNA polymerase activity (51); L-threonylcarbamoyladenylate synthase activity (1); adenylyltransferase activity (28); cytidylyltransferase activity (9); guanylyltransferase activity (7); uridylyltransferase activity (8); RNA polymerase activity (24); template-free RNA nucleotidyltransferase activity (1); diadenylate cyclase activity (1); cyclic GMP-AMP synthase activity (3)
